Relations of Homo sapiens H3C14 in curated interaction databases, through Pathway Commons

H3C14 interacts with ABCB11 (IntAct) [PMID 30021884]; ACE2 (BioGRID) [PMID 36057605]; ADGB (IntAct) [PMID 30021884]; AGR2 (BioGRID) [PMID 30575818]; ANP32A (BioGRID) [PMID 29104064]; ANP32B (BioGRID) [PMID 29104064]; AP1S2 (BioGRID) [PMID 17704213]; ARID4A (BioGRID) [PMID 22247551]; ASF1A (IntAct/DIP) [PMID 26167883]; ASH2L (IntAct) [PMID 19556245]; ASXL2 (BioGRID) [PMID 20581860]; ATAD5 (IntAct) [PMID 30021884]; ATRX (BioGRID) [PMID 21666677, 21666679]; ATXN10 (IntAct) [PMID 32814053]; ATXN2L (BioGRID) [PMID 29104064]; ATXN7L3 (IntAct/BioGRID) [PMID 24981860]; AURKB (BioGRID) [PMID 20929775, 21658950, 31586073]; BAG6 (BioGRID) [PMID 22373577]; BICD2 (IntAct) [PMID 30021884]; BIRC5 (BioGRID) [PMID 20929775]; BPTF (IntAct) [PMID 21596426]; BRCA1 (BioGRID) [PMID 12419249]; BRD1 (BioGRID) [PMID 21720545]; BRD4 (BioGRID) [PMID 18500820, 31239290]; BRD7 (BioGRID) [PMID 16265664].
H3C14 interacts with BRPF1 (BioGRID) [PMID 21720545]; BTF3 (BioGRID) [PMID 33644029]; CAMK2A (IntAct/BioGRID) [PMID 31980649]; CBX2 (IntAct/DIP/BioGRID) [PMID 18927235]; CBX4 (IntAct/DIP/BioGRID) [PMID 18927235]; CBX5 (IntAct/BioGRID) [PMID 11336697, 24981860]; CBX6 (IntAct/DIP/BioGRID) [PMID 18927235]; CBX7 (IntAct/DIP/BioGRID) [PMID 18927235]; CBX8 (IntAct/DIP/BioGRID) [PMID 18927235]; CCR1 (BioGRID) [PMID 33961781]; CD81 (BioGRID) [PMID 23463506]; CDCA8 (BioGRID) [PMID 20929775]; CDK8 (BioGRID) [PMID 22379099]; CDK9 (BioGRID) [PMID 26209609]; CDKL1 (IntAct) [PMID 30021884]; CENPB (BioGRID) [PMID 29104064]; CENPV (HPRD) [PMID 11714725]; CFTR (IntAct) [PMID 36012204]; CHAF1A (IntAct/DIP/BioGRID) [PMID 21724829, 23075851]; CHAF1B (BioGRID) [PMID 21724829]; CHD4 (IntAct/BioGRID) [PMID 18485871, 28977666]; CHUK (BioGRID) [PMID 17643371]; CIT (BioGRID) [PMID 31586073]; CTBP1 (IntAct) [PMID 31041561]; CTBP2 (BioGRID) [PMID 30585266].
H3C14 interacts with CTSL (BioGRID) [PMID 21326229]; CUL4A (IntAct) [PMID 17041588]; CUL4B (BioGRID) [PMID 28225217]; CUL7 (BioGRID) [PMID 24711643]; CXXC1 (BioGRID) [PMID 18082152]; DAXX (IntAct/DIP/BioGRID) [PMID 23075851, 25416818]; DBH (IntAct) [PMID 32814053]; DCPS (BioGRID) [PMID 29478914]; DCTN5 (BioGRID) [PMID 35831314]; DDB1 (IntAct) [PMID 17041588]; DDB2 (BioGRID) [PMID 22334663]; DDRGK1 (BioGRID) [PMID 32807901]; DIAPH1 (IntAct) [PMID 30021884]; DNMT3L (BioGRID) [PMID 17687327]; DNTTIP2 (BioGRID) [PMID 12786946]; DOT1L (IntAct/BioGRID) [PMID 20203130, 21726816, 22373577]; DPF3 (BioGRID) [PMID 27402533]; DPY30 (IntAct) [PMID 19556245]; DYNC1I2 (BioGRID) [PMID 28718761]; EED (IntAct) [PMID 20974918]; EHMT2 (BioGRID) [PMID 14985713, 15269344, 21495674, 22387026]; ELK4 (IntAct/BioGRID) [PMID 31980649]; ELP1 (HPRD) [PMID 11714725]; ELP2 (HPRD) [PMID 11714725]; ELP3 (BioGRID) [PMID 11818576].
H3C14 interacts with ELP4 (HPRD) [PMID 11714725]; EP300 (BioGRID) [PMID 16096645]; EPB41L2 (BioGRID) [PMID 35831314]; ESF1 (BioGRID) [PMID 29104064]; ESR1 (IntAct/BioGRID) [PMID 31527615]; FAM193A (IntAct) [PMID 30021884]; FANCD2 (BioGRID) [PMID 31180492]; FMNL3 (IntAct) [PMID 30021884]; FN1 (BioGRID) [PMID 19738201]; FTSJ3 (IntAct) [PMID 30021884]; G3BP1 (BioGRID) [PMID 29104064]; GFAP (IntAct) [PMID 32814053]; GPR75 (HPRD) [PMID 11714725]; GTF3C4 (BioGRID) [PMID 10523658]; H1-0 (BioGRID) [PMID 35271311]; H1-1 (IntAct) [PMID 30021884]; H1-2 (IntAct) [PMID 30021884]; H1-3 (IntAct) [PMID 30021884]; H1-4 (IntAct) [PMID 30021884]; H1-5 (IntAct) [PMID 30021884]; H2AC12 (IntAct) [PMID 30021884]; H2AC14 (IntAct) [PMID 30021884]; H2AC20 (IntAct/BioGRID) [PMID 24981860, 30021884]; H2AC21 (IntAct) [PMID 30021884]; H2AC4 (IntAct/BioGRID) [PMID 27248496, 29104064, 30021884].
H3C14 interacts with H2AC8 (IntAct/BioGRID) [PMID 27248496, 29104064, 30021884]; H2AX (BioGRID) [PMID 21704408, 24981860, 29104064]; H2AZ1 (BioGRID) [PMID 28242625]; H2BC10 (BioGRID) [PMID 29104064]; H2BC12L (IntAct) [PMID 30021884]; H2BC13 (IntAct) [PMID 30021884]; H2BC14 (IntAct) [PMID 30021884]; H2BC21 (IntAct/BioGRID) [PMID 30021884, 35271311]; H2BC3 (BioGRID) [PMID 27248496]; H2BC4 (BioGRID) [PMID 29104064]; H2BC5 (IntAct) [PMID 30021884]; H2BC6 (BioGRID) [PMID 29104064]; H2BC7 (BioGRID) [PMID 29104064]; H2BC8 (BioGRID) [PMID 29104064]; H2BC9 (IntAct) [PMID 30021884]; H3-3A (IntAct/BioGRID) [PMID 24981860, 30021884, 35831314]; H3-3B (IntAct/BioGRID) [PMID 24981860, 30021884, 35831314]; H3-4 (IntAct) [PMID 30021884]; H3C1 (BioGRID) [PMID 24981860]; H3C10 (BioGRID) [PMID 24981860]; H3C11 (BioGRID) [PMID 24981860]; H3C12 (BioGRID) [PMID 24981860]; H3C2 (BioGRID) [PMID 24981860]; H3C3 (BioGRID) [PMID 24981860]; H3C4 (BioGRID) [PMID 24981860].
H3C14 interacts with H3C6 (BioGRID) [PMID 24981860]; H3C7 (BioGRID) [PMID 24981860]; H3C8 (BioGRID) [PMID 24981860]; H4C1 (IntAct/DIP/BioGRID) [PMID 21596426, 23075851, 26167883, 27248496, 29104064, 30021884 and 1 more]; H4C11 (IntAct/DIP/BioGRID) [PMID 21596426, 23075851, 26167883, 27248496, 29104064, 30021884 and 1 more]; H4C12 (IntAct/DIP/BioGRID) [PMID 21596426, 23075851, 26167883, 27248496, 29104064, 30021884 and 1 more]; H4C13 (IntAct/DIP/BioGRID) [PMID 21596426, 23075851, 26167883, 27248496, 29104064, 30021884 and 1 more]; H4C14 (IntAct/DIP/BioGRID) [PMID 21596426, 23075851, 26167883, 27248496, 29104064, 30021884 and 1 more]; H4C15 (IntAct/DIP/BioGRID) [PMID 21596426, 23075851, 26167883, 27248496, 29104064, 30021884 and 1 more]; H4C16 (IntAct/DIP/BioGRID) [PMID 21596426, 23075851, 26167883, 27248496, 29104064, 30021884 and 1 more]; H4C2 (IntAct/DIP/BioGRID) [PMID 21596426, 23075851, 26167883, 27248496, 29104064, 30021884 and 1 more]; H4C3 (IntAct/DIP/BioGRID) [PMID 21596426, 23075851, 26167883, 27248496, 29104064, 30021884 and 1 more]; H4C4 (IntAct/DIP/BioGRID) [PMID 21596426, 23075851, 26167883, 27248496, 29104064, 30021884 and 1 more]; H4C5 (IntAct/DIP/BioGRID) [PMID 21596426, 23075851, 26167883, 27248496, 29104064, 30021884 and 1 more]; H4C6 (IntAct/DIP/BioGRID) [PMID 21596426, 23075851, 26167883, 27248496, 29104064, 30021884 and 1 more]; H4C7 (IntAct) [PMID 30021884]; H4C8 (IntAct/DIP/BioGRID) [PMID 21596426, 23075851, 26167883, 27248496, 29104064, 30021884 and 1 more]; H4C9 (IntAct/DIP/BioGRID) [PMID 21596426, 23075851, 26167883, 27248496, 29104064, 30021884 and 1 more]; HDAC1 (IntAct) [PMID 18485871]; HDAC2 (IntAct) [PMID 18485871]; HDAC9 (BioGRID) [PMID 12590135]; HDGFL2 (BioGRID) [PMID 21720545]; HIRA (BioGRID) [PMID 21724829]; HMGA1 (IntAct) [PMID 30021884]; HMGA2 (BioGRID) [PMID 36835656].
H3C14 interacts with HMGB1 (IntAct/BioGRID) [PMID 29721183]; HMGN2 (IntAct) [PMID 30021884]; HMGN5 (BioGRID) [PMID 35271311]; HNF4A (BIND) [PMID 14988562]; HNRNPF (BioGRID) [PMID 29104064]; HNRNPH1 (BioGRID) [PMID 29104064]; HSPA1A (BioGRID) [PMID 29104064]; HSPA1B (BioGRID) [PMID 29104064]; HSPA7 (IntAct/BioGRID) [PMID 29104064, 30021884]; HSPA8 (BioGRID) [PMID 29104064]; HTATSF1 (BioGRID) [PMID 29104064]; HTT (IntAct) [PMID 32814053]; ICAM1 (BioGRID) [PMID 23463506]; IFNGR1 (BioGRID) [PMID 21689637]; IGSF8 (BioGRID) [PMID 23463506]; INCENP (BioGRID) [PMID 20929775]; ING1 (BioGRID) [PMID 18533182]; ING4 (BioGRID) [PMID 18381289]; ITGA4 (BioGRID) [PMID 22623428]; JADE1 (BioGRID) [PMID 19187766]; JAK2 (BioGRID) [PMID 21689637]; JPH3 (IntAct) [PMID 32814053]; KAT2A (BioGRID) [PMID 16096645]; KAT2B (BioGRID) [PMID 11818576, 22100137]; KAT5 (BioGRID) [PMID 21668587, 22081016].
H3C14 interacts with KAT6A (BioGRID) [PMID 20581860]; KDM1A (BioGRID) [PMID 15620353, 17687328, 34079125]; KDM2A (BioGRID/HPRD) [PMID 16362057, 21251613]; KDM2B (IntAct/BioGRID) [PMID 24981860]; KDM3A (BioGRID) [PMID 16603237]; KDM4A (IntAct) [PMID 23219879]; KDM4B (IntAct) [PMID 23219879]; KDM4C (IntAct/BioGRID) [PMID 21575637, 23219879]; KDM5A (BioGRID) [PMID 17320161]; KDM5C (BioGRID) [PMID 17320160, 17320161, 17468742]; KDM6A (BioGRID) [PMID 21575637]; KIF14 (BioGRID) [PMID 31586073]; KIF20A (BioGRID) [PMID 31586073]; KIF3A (IntAct) [PMID 30021884]; KMT2A (IntAct/BioGRID) [PMID 19556245, 21726816]; KMT2B (BioGRID) [PMID 22266653]; KMT2C (BioGRID) [PMID 12482968, 22266653]; KMT2D (BioGRID) [PMID 22266653]; KPNA5 (IntAct) [PMID 22810585]; LALBA (BioGRID) [PMID 12888554]; LAMA2 (IntAct) [PMID 30021884]; LIN28A (IntAct) [PMID 34816099]; LMNA (IntAct) [PMID 20580717]; LRBA (IntAct) [PMID 30021884]; MACROH2A1 (BioGRID) [PMID 24981860].
H3C14 interacts with MAP4K4 (BioGRID) [PMID 35271311]; MAPK14 (HPRD) [PMID 11714725]; MAST2 (IntAct) [PMID 30021884]; MCM2 (IntAct/DIP/BioGRID) [PMID 25963833, 26167883, 35831314]; MCM5 (BioGRID) [PMID 25963833]; MECOM (BioGRID) [PMID 30462309]; MECP2 (BioGRID) [PMID 12427740, 21278419]; METTL14 (BioGRID) [PMID 29507755]; MPHOSPH8 (BioGRID) [PMID 35831314]; MRPS9 (IntAct) [PMID 30021884]; MSL2 (BioGRID) [PMID 21726816]; MTA1 (BioGRID) [PMID 22294699]; MTA2 (IntAct/BioGRID) [PMID 18485871, 35831314]; MYC (BioGRID) [PMID 36424410]; MYH10 (BioGRID) [PMID 35831314]; MYLK2 (IntAct/BioGRID) [PMID 31980649]; NANOG (BioGRID) [PMID 26687479]; NAP1L1 (BioGRID) [PMID 29104064]; NAP1L4 (BioGRID) [PMID 11073993, 29104064]; NASP (IntAct/BioGRID/HPRD) [PMID 16189514, 29104064, 32296183]; NCBP1 (IntAct) [PMID 32960270]; NCK1 (BioGRID) [PMID 35271311]; NCL (BioGRID) [PMID 29104064]; NCOA6 (BioGRID) [PMID 12482968]; NDUFV2 (IntAct) [PMID 32814053].
H3C14 interacts with NECAP1 (BioGRID) [PMID 35271311]; NEIL1 (IntAct) [PMID 30021884]; NFXL1 (BioGRID) [PMID 29104064]; NOC2L (IntAct) [PMID 16322561]; NOP2 (IntAct) [PMID 30021884]; NOS3 (IntAct) [PMID 32814053]; NPM3 (BioGRID) [PMID 29104064]; NR2C2 (BioGRID) [PMID 30463901]; NRAS (BioGRID) [PMID 30639242]; NRDC (BioGRID) [PMID 22294699]; NSD2 (BioGRID) [PMID 21720545]; NUCKS1 (BioGRID) [PMID 35271311]; NUMA1 (BioGRID) [PMID 35271311]; OBSL1 (BioGRID) [PMID 24711643]; OPA3 (IntAct) [PMID 30021884]; OPTN (IntAct) [PMID 32814053]; P4HB (BioGRID) [PMID 29104064]; PADI4 (BioGRID) [PMID 15339660]; PALD1 (IntAct) [PMID 30021884]; PARP1 (BioGRID) [PMID 35271311]; PARP3 (IntAct/BioGRID) [PMID 17353931, 30021884]; PCNA (BioGRID) [PMID 22387026]; PDHA1 (IntAct/BioGRID) [PMID 29128334]; PDIA3 (BioGRID) [PMID 29104064]; PHAX (IntAct/BioGRID) [PMID 26496610].
H3C14 interacts with PHF2 (BioGRID) [PMID 22294699]; PHF21A (BioGRID) [PMID 17687328]; PHIP (BioGRID) [PMID 29089422]; PIAS1 (BioGRID) [PMID 34537242]; PIM1 (BioGRID) [PMID 17643117]; PKM (IntAct) [PMID 24606918]; PKN1 (BioGRID) [PMID 18066052]; PLEKHA4 (BioGRID) [PMID 31091453]; PML (BioGRID) [PMID 34795231]; POU5F1 (BioGRID) [PMID 26687479]; PRC1 (BioGRID) [PMID 31586073]; PRDM1 (BioGRID) [PMID 14985713]; PRDM16 (BioGRID) [PMID 30462309]; PRKAB2 (IntAct) [PMID 24625528]; PRKACB (BioGRID) [PMID 34244791]; PRKCB (IntAct/BioGRID) [PMID 31980649]; PRKN (BioGRID) [PMID 35256949]; PRMT6 (BioGRID) [PMID 18077460, 18079182, 23349634]; PTMA (HPRD) [PMID 8814229]; PWWP3A (BioGRID) [PMID 21720545]; RAD18 (IntAct/BioGRID) [PMID 24981860, 31076518]; RALBP1 (IntAct/BioGRID) [PMID 31980649]; RANGAP1 (BioGRID) [PMID 35831314]; RBBP4 (BIND/IntAct/HPRD) [PMID 12628926, 18485871]; RBBP5 (IntAct/BioGRID) [PMID 12482968, 19556245].
H3C14 interacts with RBBP7 (IntAct/BioGRID) [PMID 18485871, 29104064]; RC3H1 (BioGRID) [PMID 30209976]; RERE (BioGRID) [PMID 18451879]; REST (BioGRID) [PMID 27976729]; RIOK1 (BioGRID) [PMID 21081503]; RMDN1 (BioGRID) [PMID 24981860]; RNF123 (BioGRID) [PMID 29676528]; RNF20 (BioGRID) [PMID 21443952]; RNF4 (BioGRID) [PMID 24714598, 29180619]; RPS23 (BioGRID) [PMID 35831314]; RPS6KA3 (IntAct/BioGRID) [PMID 31980649]; RPS6KA5 (BioGRID) [PMID 15010469]; RRP8 (IntAct) [PMID 18485871]; RRS1 (IntAct) [PMID 30021884]; RSF1 (BioGRID) [PMID 29104064]; RUVBL2 (BioGRID) [PMID 35271311]; SAMD14 (IntAct) [PMID 30021884]; SET (BioGRID) [PMID 29104064]; SETD1A (BioGRID) [PMID 22266653]; SETD1B (BioGRID) [PMID 22266653]; SETD7 (HPRD) [PMID 16415881]; SETDB1 (BioGRID) [PMID 11959841]; SIRT1 (IntAct) [PMID 18485871]; SLC16A11 (IntAct) [PMID 28666119]; SLFN11 (BioGRID) [PMID 33536335].
H3C14 interacts with SLITRK3 (IntAct) [PMID 30021884]; SMARCA4 (BioGRID) [PMID 17274598]; SMARCA5 (BioGRID) [PMID 35831314]; SMC2 (BioGRID) [PMID 21633354]; SMYD2 (BioGRID) [PMID 21678921]; SNCA (IntAct/BioGRID) [PMID 16959795, 32814053]; SPIN1 (BioGRID) [PMID 29104064]; SSRP1 (BioGRID) [PMID 29104064, 35271311]; STAT1 (BioGRID) [PMID 21689637]; STAT6 (HPRD) [PMID 11509556]; SUV39H1 (IntAct/BioGRID) [PMID 14985713, 18485871]; SUZ12 (IntAct/BioGRID) [PMID 24981860]; SYNJ2 (IntAct) [PMID 30021884]; TAAR3P (IntAct) [PMID 30021884]; TAF1B (BioGRID) [PMID 17179179]; TANK (IntAct/BioGRID) [PMID 30561431]; TBL1X (BioGRID) [PMID 12628926]; TOMM70 (IntAct) [PMID 36217030]; TRIM67 (BioGRID) [PMID 36215168]; UBE2A (BioGRID) [PMID 24981860]; UBR7 (BioGRID) [PMID 29104064]; UBTF (BioGRID) [PMID 29104064]; UFL1 (BioGRID) [PMID 32807901]; UHRF1 (BioGRID) [PMID 21489993, 22294699, 22837395, 23022729]; VCAM1 (BioGRID) [PMID 19738201].
H3C14 interacts with VCP (BioGRID) [PMID 35831314]; VIRMA (BioGRID) [PMID 29507755]; VPS33B (BioGRID) [PMID 29778605]; VRK1 (BioGRID) [PMID 17938195]; WDHD1 (BioGRID) [PMID 21725360]; WDR5 (IntAct) [PMID 17041588, 19556245]; WDR76 (BioGRID) [PMID 27248496, 31353912]; XIST (BioGRID) [PMID 12419249]; YWHAQ (BioGRID) [PMID 18059471]; ZC3H18 (IntAct/BioGRID) [PMID 29298432]; ZRANB1 (BioGRID) [PMID 35944360]; ZRANB3 (IntAct) [PMID 30021884].
H3C14 is affected by double-stranded DNA (IntAct) [PMID 14681455, 26694698].
H3C14 is in a complex with H2AC4 (IntAct) [PMID 14681455, 26694698]; H2AC8 (IntAct) [PMID 14681455, 26694698]; H2BC11 (IntAct) [PMID 14681455, 26694698]; H4C1 (IntAct) [PMID 14681455, 26694698]; H4C11 (IntAct) [PMID 14681455, 26694698]; H4C12 (IntAct) [PMID 14681455, 26694698]; H4C13 (IntAct) [PMID 14681455, 26694698]; H4C14 (IntAct) [PMID 14681455, 26694698]; H4C15 (IntAct) [PMID 14681455, 26694698]; H4C16 (IntAct) [PMID 14681455, 26694698]; H4C2 (IntAct) [PMID 14681455, 26694698]; H4C3 (IntAct) [PMID 14681455, 26694698]; H4C4 (IntAct) [PMID 14681455, 26694698]; H4C5 (IntAct) [PMID 14681455, 26694698]; H4C6 (IntAct) [PMID 14681455, 26694698]; H4C8 (IntAct) [PMID 14681455, 26694698]; H4C9 (IntAct) [PMID 14681455, 26694698].